muscle cell of abdominal 7 dorsal acute muscle 1
Drosophila melanogaster, Alliance of Genome Resources curated wild-type expression

Any muscle cell (FBbt:00005074) that is part of some abdominal 7 dorsal acute muscle 1 (FBbt:00058714).

Identifier: FBbt:00000910
Synonyms: A7 DA1 cell
Parent terms: is a muscle cell of A1-7 dorsal acute muscle 1; is a abdominal 7 dorsal acute muscle cell; part of abdominal 7 dorsal acute muscle 1

Genes expressed here (2):
- mtSSB (mitochondrial single stranded DNA-binding protein): (larval stage, protein expression) PMID:1460464
- NetA (Netrin-A): (embryonic stage 14, RNA in situ) PMID:8780645
